Organism: Homo sapiens
Source: ChEA3 tissue library, skin
Content: genes co-expressed with the factor in samples of this tissue

Co-expressed genes (300):
ZNF345, RNF125, DMAC2L, N4BP2L2, ZFP14, FAM221A, ZNF382, GALR1, ZNF506, RPS6KA5, ZNF431, ZNF154, SPATA6L, HELB, ZBTB25, RP11-307A17.2, TOGARAM2, SLC60A2, CEP43, FRRS1L, ZNF383, CTD-2554C21.2, C2orf81, ZNF713, FAM227A,
SENP7, CA5A, SSTR2, CCL28, ZBTB8B, SAG, NIBAN3, ZNF844, ZNF660, COL28A1, C5AR2, MCF2L2, YAF2, SLC19A3, FAM47E, TMEM213, CTCFL, RP5-1000K24.2, LYRM7, EYS, CARD8, SLC47A1, LRRC25, RNF115, SERPINA10,
KLB, MBD5, HCAR1, RP11-169L17.3, CARF, SCAI, TRIM73, SLC71A3P, PDE6A, USP8, SLC35A3, LHFPL5, NPFFR1, WHAMMP3, IYD, CRX, SCAND2P, CCDC30, SPIB, RP11-586D19.1, PKD1L2, KIR3DX1, ABHD18, LRIG2, C2orf92,
STK3, LAIR1, ZNF26, TSLIG3C, NPAP1, ACBD7, ZNF169, SLC35E3, MDM4, ZNF829, TFPI, C4BPB, KIF6, SLC2A5, TMC2, SHPRH, ZNF556, OLA1P3, PPP5D1P, ZNF891, ZNF774, C12orf60, TVP23C, LY9, CHST6,
ZNF101, ZNF280D, ZNF674, POU5F2, FBXL20, ACSM2A, PCDHA4, FCAR, WHAMMP2, ATF7IP2, RP3-449O17.1, POU5F1B, ATP6V0A2, TPTE2P2, TMEM116, LRRC34, TMEM266, ATAD2B, ACSM2B, SLC25A16, TERB1, PLEKHD1, ZNF626, PTGR2, ABHD1,
MRPS17P1, ZNF793, CENPC, CTC-281F24.3, CLNK, CYP1A2, IL12RB1, ZNF789, AKAP5, SLC28A2, TCF23, ZNF8, AP4S1, ADGRG2, PTBP2, CATSPERB, ADGRD2, EFCAB3, MEFV, AK7, CRLF3, SLC26A8, HAMP, AMY2B, RHEX,
N4BP2L1, SLC1A6, ZKSCAN3, RP11-504P24.3, RP11-52B19.10, MTFMT, MPLKIP, LINC02898, ARID1B, ADH4, FBXO24, NR5A2, CTD-2521M24.4, PCDHGA8, NCMAP, GLDN, RICTOR, ZNF519, ZNF37BP, GLB1L3, RP11-153M7.3, CHMP1B2P, A1BG, CHRNA7, SLC11A1,
PTGES3L, ARID4B, SFXN2, KLRD1, SCN3B, L2HGDH, C12orf76, MORN3, HSD17B13, AC156455.2, F2RL3, ZNF726, SPN, SMIM8, ZNF224, PSMG4, CDC20B, CEACAM22P, NKAP, NUGGC, EFCAB12, YWHAQP5, ZC3H8, CATSPERG, CFAP92,
RP11-44F14.1, STMND1, EXOSC6, CDKL5, AGO3, AK9, ABRAXAS1, BMS1P1, MACROD2, PNISR, ZNG1A, MANSC1, CACNG8, SGSM1, L3MBTL4, PSPN, OR51E2, WDR31, RABGAP1L, MPV17L, RP11-646I6.3, NWD1, ZNF554, SLC14A2, SV2C,
ZNF430, GABPB2, RCOR3, SMAD2, DLEU1, HNRNPH1, LRRC57, PDE4C, TMEM236, ZMAT1, TLR10, TEX9, TCAF2, PTCHD1, ASPA, ATP1A4, TMEM192, ZC3H12D, ZNF665, ZNF791, XRN1, FAM186A, HACE1, ZNF785, BTNL9,
ST8SIA5, WDR17, HTRA4, HYCC2, ST18, KCTD18, CNKSR3, FAM204A, GLIPR1L2, KLRK1, SHE, SVOP, TMEM106B, RSBN1L, PIAS2, BCL2L15, RP11-226E21.4, AC073065.3, XKR9, ALG13, ZNF765, AP006285.1, AP006285.2, PGGT1B, NLRP12,
DACT3, BKGD, RNPC3, ELMO1, EFHC1, CTB-134H23.3, CHRNB4, CYB5R5, SCIMP, SLC24A2, SMIM14, LINC02210, LRRC74B, TMBIM4, PPP1R12A, RASGRP3, TM2D1, PPIP5K2, FGF13, MAPT, ZNF557, ANKLE1, ZNF835, RRN3P1, GTF2IRD2

Transcription factor: ZNF529 (zinc finger protein 529)
